O-methyltransferase activity
Rattus norvegicus, Gene Ontology annotations

Catalysis of the transfer of a methyl group to the oxygen atom of an acceptor molecule.

Identifier: GO:0008171
Parent terms: is a methyltransferase activity
Child terms with annotated genes: methyltransferase cap1 activity (2); carboxyl-O-methyltransferase activity (5); catechol O-methyltransferase activity (2); acetylserotonin O-methyltransferase activity (1); 3-demethylubiquinol 3-O-methyltransferase activity (1); RNA 2'-O-methyltransferase activity (8); 3-demethylubiquinone 3-O-methyltransferase activity (1); methyltransferase cap2 activity (1); RNA 5'-gamma-phosphate methyltransferase activity (1)
Aspect: molecular function
Evidence codes: IBA biological aspect of ancestor; IEA electronic annotation; ISO sequence orthology; ISS sequence or structural similarity

Genes annotated directly (4):
- Mepce (methylphosphate capping enzyme): enables, IBA; IEA
- Bcdin3d (BCDIN3 domain containing RNA methyltransferase): enables, IBA; ISO
- Coq3 (coenzyme Q3 methyltransferase): enables, IEA; ISO
- Henmt1 (HEN methyltransferase 1): enables, IEA; ISS; IBA; ISO

Genes annotated directly: enables, IEA (6):
Asmt, Cmtr1, Cmtr2, Comt, Comtd1, Tomt

Further genes annotated to more specific terms (11):
Mrm1, Icmt, Ftsj3, Dcph1, Fbll1, Lcmt1, Pcmtd2, Pcmt1, Fbl, Mrm2, Mrm3
